Organism: Homo sapiens
Source: MSigDB 2026.2.Hs, GO molecular function

Members (5):
SLC1A1, SLC1A2, SLC1A3, SLC1A6, SLC1A7

Set: GOMF_HIGH_AFFINITY_L_GLUTAMATE_TRANSMEMBRANE_TRANSPORTER_ACTIVITY
high-affinity L-glutamate transmembrane transporter activity
Exact source: GO:0005314
